Set: TCF3-19796622 (part 2 of 2)
Species: Mus musculus
Database: Enrichr library ESCAPE
Study: PMID:19796622
Set type: gene sets from embryonic stem cell studies: binding targets, perturbation responses, interactions and screen hits
Resource: http://www.maayanlab.net/ESCAPE/

Up-regulated or higher, continued:
Ndn, Krt7, Rhobtb1, Gckr, Map4k5, Wnt6, Pbx4, Six5, Ccn2, AI836003, Ankrd50, Emp2, Ntf5, Gm2a, Irs3, Cdr2l, Nr1h3, Vgf, Psme1, Rasl10a, Spx, Adamtsl5, Ubr4, Wnt3a, Agpat4, Dip2a,
Gpc2, Gsk3b, Osbpl8, Raet1d, Cerox1, Rhod, Ptpn14, Cav1, Pcolce, Prkx, Nsmf, Cavin1, Il12rb1, Slc1a2, Rhbdl3, Osmr, Vnn1, LOC676870, Il17f, Loxl3, Pgap3, Arhgef28, Fez2, Spag9, Hes5,
Pcgf5, Grik5, Hmgb3, Trpv4, Dusp22, Hycc1, Syde1, Gmpr, Msl3, Fosl1, Tmem18, Isl1, Tagln2, Irx3, Gm12264, Hipk3, Smim48, Nmnat3, Wnt10b, Irx2, Slc35c1, Kdelr2, Ttll3, Map1a, 3830432H09Rik,
Cnst, Mtch1, Psap, F2r, Tesk1, Cldn4, Tas2r110, Rassf1, Fhod1, Cap2, Lpin1, Ly96, Aggf1, Nicol1, Adam15, Htr3a, Hpgd, Gucy1b1, Caskin1, Arf3, 6330409D20Rik, Igf2r, Pcyox1l, Dlgap4, Tut7, Irf2,
Resp18, Egr4, Bmp8b, Dusp4, Sh3tc1, Crtc3, Rdh13, Dspp, Il1r1, 9430088L24Rik, Eppk1, Tubb6, 1700022F17Rik, Tpm4, Selenon, Cdc25b, Amigo2, Anxa2, Areg, Tmbim1, Sez6, Itgb1, Rin3, Nr4a1, Lman2l,
Dchs1, Pogk, Fam53c, Pnpla2, Mnmip1, Cend1, Tunar, Fam177a, Sipa1, Rad51ap2, Loxl2, Senp7, Dcaf10, Sox9, Gal3st4, Ebf2, Dusp9, Ciz1, Pigp, Bend6, Nkx1-1, Dusp10, Slc45a3, Map1b, Slc4a11,
Noct, A330044H09, Leng9, D230046O15Rik, C130021I20Rik, Zfp202, Relb, Zeb1, Pip5kl1, Adrb2, Slc22a21, Tmed2, Efemp2, Eya2, Gmnn, 4933405E24Rik, Tmem140, Endov, Mir22hg, Usp43, Scn4b, Naalad2, Lxn, C430045I18Rik, Gpr156,
Lpgat1, Flot1, Slc16a9, Atxn10, H2-T10, Slc6a3, Atp2a3, Ism1, Maged2, BB166591, 0610009L18Rik, Igkv1-132, Gyg1, Atp2b4, Igf2bp3, Slc22a17, Spats2l, Jchain, Entrep3, Cdkn2b, Ppp2r2c, Tfap2b, Slc22a15, Sh2b3, Gm5606,
Hmx2, Ltbp1, Yaf2, Mapk8ip2, Serpinb1b, Fdxr, Tcf25, Zc3hav1l, Mast4, AA415398, Stat2, Rbm46, Atp2c2, Nfatc1, Ltc4s, Tnrc18, Ddit4, Col20a1, Myl3, Gata4, Dab2, Apaf1, Cpeb2, Gpr27, Myom1,
Ramp1, Pawr, Gpc3, Kiss1r, Mprip, 1700027A07Rik, Chgb, Pdlim7, Pcdh12, Col7a1, Arhgap31, Rcor1, Rilp, Zfp282, Cd151, Plac1, Entpd2, Apobr, Rubcn, Cys1, Gstm5, Paqr9, Slc35a1, Ppfibp1, Hapln3,
Mansc1, Chrnb1, Pcdhb12

Down-regulated or lower (2787):
Cfap144 Nampt Axin2 Ppfia3 Defa4 Ahr Eif1a Slc5a4b Dhtkd1 Spink1 1700010K24Rik LOC105246914 1700084J12Rik Rnase12 LOC433390 Cpa2 B230311B06Rik Or8b35 I830134H01Rik 2310016D03Rik Gna14 Ctxn3 Lrrn2 Jam2 Alpl
D17H6S56E-5 Slc34a3 Pirt Pnpt1 A030007N12Rik Uchl5 Ctsg Nlrp6 Zfp819 Actr6 Ankrd45 Sms Serbp1 Ppid BC085271 Morn3 Spp1 Inhbe Tex11 Gm5891 Or51q1 BC060267 Dock2 Sbk3 Tefm
Prlr Crocc2 Fam25a Psma8 Fbxo5 Inhbb Lsm6 Heatr1 Fig4 Lpar4 Nup205 Pde1a Meox2 Rarg Elavl4 Wdr64 Zfp946 Apod Defa24 Tpd52l1 Fbxo36 Slc1a3 Hrg Ralgps2 Zfp184
Kcnh6 Glt1d1 Gm8016 Cylc1 Cyp2j13 Tstd1 AI467606 1700020N01Rik Teddm3 Prkrip1 Lhfpl5 Rpl13-ps5 Slc39a10 D2Ertd554e Ppp1r14d Calcoco2 Sash1 AA987161 Zfp345 Adh5 Tex9 Tnfrsf13b Gm4856 Mrpl13 Dnajc6
GM1467 Phc1 Oas2 Zkscan7 Noc3l 4930547E08Rik Zfp114 Myrfl BC020535 Nop10 4921516A02Rik Prdm5 St8sia6 Cfap57 Adam23 Gm128 4933436I20Rik Mbl2 4933408N05Rik Atf7ip Vmn1r74 A930024E05Rik Ces2e Zfp207 Nol8
Cep89 Bmp4 Cylc2 Cabs1 BC033916 Tmem54 2210409E12Rik Krtap10-10 4930544G11Rik Igf2bp2 Huwe1 Setd4 M6pr-ps Cnnm1 Rpl39 Ttll9 Rbmxl1 Kat6b Mterf1a Igkv4-69 Ddx11 Ube2t Tmem92 Maml2 Trim63
Rps6ka5 5730419F03Rik Dctd Itpka Padi6 A630089N07Rik Batf BC061212 BC003267 Platr7 Ccdc89 Gfod1 Smpdl3b C80143 Tulp2 BC088983 Platr20 Cenpw Dazl Rsph4a Defa3 Or6c217 Hmgb1-rs17 Gid8 Myb
Zkscan4 Kif13b Tsacc Mllt6 Or8g34 Gsta1 Lamp3 Ccdc30 Usf3 Stmn2 Zbtb2 Rxfp1 Aire Coil Adam25 Rad9b Zfp945 Clnk Dars2 Mfap4 4831440E17Rik Xpo4 Stxbp5l 1110059G10Rik Senp3
C330004P14Rik Chmp4c Gm11961 Akap19 Fgf20 Arhgef3 A230083N12Rik Slc9a2 Exosc10 Cwf19l1 Cfap206 Dnah2os Lgals12 Klf2 5430440L12Rik Rragb Fancl Cplx4 Zfp759 Cenpm Inpp4b Fev Slc6a15 Pias2 Zfp273
Gm9132 Msrb2 Arl6ip6 Ephx2 Pdha2 C230088H06Rik Cbfa2t2 Gm12680 Ica1l Timcc Apom Aldh8a1 Cripto 4933414I15Rik Hck Crnkl1 Usp9x Serpinb9e Calhm6 Clmb Chadl LOC100044193 4930532M18Rik Mpv17l CLCA4
Dram2 Mtln Spc24 Ahcy E030030I06Rik Tex54 Gldc Asxl2 Myo1g Stpg3 C79407 Gpr160 Smarca1 M1ap Triml1 Upk1a Mto1 Armc10 Tmc5 Lmx1a Plaat1 AU015791 Ttc24 Pfkp Fan1
Znf41-ps Mycn Aarsd1 Enoph1 Naa50 Mterf4 Avpr1a Hddc2 Platr5 4930486L24Rik BC066135 4930591A17Rik Fam217a Armc3 Abl2 Slc23a2 Tgif1 Fcgr2b 1810034E14Rik Mlh1 Ctbp2 BC063263 AW209491 Gtf3c3 5033426E14Rik
Lrp8os2 Tfb1m Myo1f Fam184b Ror1 Tcl1 Zfp239 Ooep C230040D14 Ddx28 Ube2dnl1 Zfp473 Pdyn C80913 Ptprz1 Magec2 Cnksr3 A130078K24Rik Or8b101 Lamtor2 Tbc1d13 Cpa5 Dok2 Zfp654 Nipsnap1
Cyp2c40 Psmg4 Dnmt3bos BC031441 Zfp998 Nhp2 LOC270362 C230035I16Rik Cops4 Adgrl3 Pbk Clca4a Ccdc116 Egfl6 Acp6 4930455B14Rik Rasgef1c Nherf4 Usp50 Rtp4 Sh3gl3 Trbv14 Polr1h Nudt19 Aurkc
Gabrr1 Rasgrp1 Lztfl1 Ccdc160 5330439M10Rik Ccnb1ip1 Bbof1 Igkv4-56 Ogfrl1 Tyw2 Irx6 9230009I02Rik Foxd3 5330434G04Rik Rex2 Tgm1 Wdr20rt Khdc3 Zfp280c Ppp4r4 Duxf3 Mcf2 Jag1 Fbxo22 Il17re
Galm Zfp78 Eme1 Prdm14 Agmat Klhl13 Ang Prrt1 Ciart Evx2 Tmpo Tgs1 5031410I06Rik Pramel3c Dcdc5 Ptger4 Zfp740 Cox7b2 Spmap1 Ing5 Wdr95 Rpgrip1 Gltpd2 Cdk2ap1 Mterf3
Defa1 Taf1a Esam Tpbgl Epo Epx Mrc1 Hipk4 1700108F19Rik Lyplal1 Lck A730098A19Rik A130094D17Rik Trav13-5 Gbp4 Mybl2 Rrp1b Mgat4e Chek2 Hmgxb4 Il23a H2ac20 Or12e13 Zfp418 Lrch2 Pecr
Eif1ad15 Irak3 Ms4a7 Znrf2 B830004H01Rik Samt4 Rara Aplp1 Twf2 Gm5086 Dhrs7 Dhdh Cul5 Asb16 Tmem47 Slc7a3 Ppifos 1500004F05Rik GM3120 Rpl18a Ackr4 Osgep C86695 1110002L01Rik Acsm1
Myh8 Mtss1 Prdm1 Zfp433 Dmd Ttn Tbc1d9 Grid2 Rsph1 Bud13 Hrtfm1 Dlgap1 Cimap3 Rpp14 Prok2 Ntan1 Fancd2os Polr1b Yeats4 Dnajc24 Dmrtc2 Gm6117 Gm867 Il13ra1 RP23-330D3.5
Scgb1c1 Nr5a2 Pten Syce1 E130018N17Rik Mynn Pvt1 Vangl1 Fut2b Sall4 2400006E01Rik Gpr84 Ldhal6b Gfpt2 Ccser1 EG667489 Zfp951 Tbc1d23 Plaat5 Ptpn7 Sdcbp2 Tpk1 Vps13a E130202H07Rik Phkg1
Oc90 Bckdhb Cwf19l2 Idi2 Ntn1 Smpd4 Cyp7b1 Mip Nubp2 Sf3b3 Ccnb1 Gzmk B230369F24Rik 4932412D23Rik Zfp120 Ctxnd2 Sh2d1a Usp7 EG328082 Spats1 Fzd10 Neurod5 G930045G22Rik Slc25a40 Msh4
Aldoart2 Cfap52 Ddx55 Prap1 L1td1 Trub1 Crispld1 Polr1has Wdr70 Vwa3b Siah1b Col14a1 Rdm1 Syt14 Uprt Ceacam1 Wdr47 Maoa Dnajc22 BC024386 AW011956 Dpys Zfp160 Blnk Fsd2
Pon2 Magel2 Adipoq Atl1 Ticam2 Gm13032 H2ax Tfap4 Speer4cos Etv1 Slc4a1ap Slc26a4 Fut9 Cd3e Zfp763 Tmem121b Slc25a35 4930544F09Rik Gpm6b Ttll6 Dmac1 Lrr1 Or51i2 Rnf224 LOC382131
Gja1 Pgbd1 2610021A01Rik Nlrp4c Gm5619 F420015M19Rik Lrcol1 C78109 H1f6 Bambi-ps1 RP23-336F11.32 Pllp Sncg Or14a260 Lef1 Mep1b H3c13 Timp4 Pou5f1 Psd4 C78692 Pramel17 Gm805 Krt71 Gabbr1
Rpf2 Spata22 E030013I19Rik Nt5e 4930421P07Rik Ptma Vgll1 Cep57l1 Magohb Sult2a2 Igkv1-135 Raver2 Rad1 Smim45 Thumpd2 Rlbp1 Clps Pax6 Sall3 Tgm3 Actl7b Tfcp2l1 BC002059 Yes1 Sp5
Frrs1 Sult1c2 Bspry Capsl LOC675962 Prcd Tmprss3 Ak3 Plcb4 4930449E01Rik Trmt10a Capn3 Dgke Adh7 N28178 Wdr82 Xkr5 2410003L11Rik Gapdhs Jarid2 Btnl9 C78283 Kif12 Adh4 Fam236e
D10627 Cds1 Rab33a Hrnr Syce3 Zbtb8a Thoc5 Ppcs Bex6 GM7050 Cpne9 Zp3 6430562O15Rik Cradd Ccnc Or11h6 Eif2s1 Targ1 Epgn Ggct Mybbp1a Gabra3 Tsga10ip 1700097N02Rik Slc28a3
Gtf3c4 4930433N12Rik Enox1 Fbln1 Tlr5 Hus1b Ceacam2 Naip3 Zfp85 1810009A15Rik Arxes1 Ano9 Pla2g4e Mcmdc2 Zfp936 A330048O09Rik Oas1b Cysltr2 Aspm Gbx2 Xlr Tmem132d Surf2 Ina Acsbg2
Musk Sphkap Odad4 Defa23 Tln2 Fndc1 Ptn Gm11992 Raet1a Vmn1r227 Ptgds Card9 Zfp296 Gli1 Nav2 Tbc1d32 Asgr2 Duox2 Cyp2b19 H2bw2 Hal Gsg1 Tm7sf3 Glra2 Apof
BC016201 9330199F22Rik Pold2 Cacybp Gm525 Sftpd Has3 Slc22a8 Akap17b Tyms-ps Xtbd1 Nsl1 Mrpl17 Gbx1 Hars2 Tmem61 Usp9y Rnu11 Caps2 Snx5 Tcstv1a Ankrd6 Agxt Rbm41 Ryr3
Nckap1l Prodh2 Tmem38b Zbtb33 Cntnap3 Nlrp9c Pabpc6 Nudt2 Ppil4 Spata31d1a Pla2g1b BC067068 Snrnp48 Esp6 3732407C23Rik Eprn Pdcl2 Kdm7a Proc 4930505M18Rik BC035947 Tmem191 C030014I23Rik Dtd2 Ptpn2
Utp20 D5Ertd605e Gpr139 Spata45 Zfp933 Pdzd4 Ebf1 Harbi1 1700029M20Rik Ccdc38 Kcnk5 Alg13 Mrpl15 Slc5a11 AB010352 Akr1b1 Rab19 Chrna9 Slc26a9 Platr26 Gm5091 Pycard 4930519F16Rik 2810408B13Rik Arhgap4
Anp32a Btf3-ps5 Pzp2 Samtor Amd2 Dnaaf10 Cytl1 2810408I11Rik LOC631195 Zic5 Plac9 1700047M11Rik Or51af1 Cars1 Aasdhppt Utp14a Cmas Zfp935 Rtf2 Ankrd34a Rapgef4 Zfp354c 2900052L18Rik As3mt Ms4a14
BC049352 Patz1 Gm13016 Arl15 Spryd4 Bnipl Gm11346 Gm973 Trim52 Pon3 C430039J16Rik B930099G20 Vwf Gpr83 Ccdc14 Cenpf Igkv4-90 4930429B21Rik Zfp422-ps 4833422M21Rik Xdh Cps1 Dcc Gm5860 Ms4a18
Zfp677 4930590L20Rik Dmrtc1c1 Abcb1a Rassf9 Eps8 Kat2b 1700125G22Rik Urah Cyp2c23 Shisa7 Prss50 9030201C23Rik Gjb1 Slc47a1 Foxn4 Ccdc70 Cenpp Zfp423 Pdgfc Mageb11 G430095P16Rik Tsx Npl Semp2l2b
Fbxw13 Nat8f2 Izumo2 Adamts17 4930568B11Rik Pa2g4 Zfp72 Tfdp2 Esco2 Nlrp4f Plac8 Taco1 Mras Robo4 Zfp13 Ppat Tle4 Skor1 Cds2 Hsd17b14 Nkx6-3 H2bc8 C130073F10Rik Psat1 Atp12a
Foxp1 Rpl3 Gtsf1l Ak7 Cdh19 Tlk2 Slc35a3 Cacng4 Defb42 Etv5 Snrnp27 Arhgef38 Piwil1 Kantr Il17b Acot1 Pcsk2os2 Napepld Gm10033 Cyp4f14 Dmtn Gm4862 Zfp1006 BC027344 Pir
Cfap161 Arhgap30 Cacnb4 Efhd1 Lypd6b Ino80 B020011L13Rik Zfp106 Rinl Slc35f2 Enpp7 1700063D05Rik 2310030A07Rik Npc1l1 Tcstv3 Pla2g10os LOC625360 Pla2g2e Chst5 Ticrr Kctd3 Gm11545 Fez1 Casq2 5330413P13Rik
Dnaaf4 Gm6133 EG665101 Rpl38 Gtpbp10 Slc22a20 Gm14403 C030013E06Rik Snta1 Pklr Lrriq1 Sis Zswim5 Gcat Ranbp1 2810038L03Rik Tfe3 3110009E22RIK Krtap4-13 Rwdd2a 0610005C13Rik E2f8 Fhod3 9430099N05Rik Ggt5
Fcgbp BC052688 C87499 Il27ra W77162 Slc9b2 Ttc33 Olig3 Fbp1 Col18a1 Ube4a Antxrl Btla MSZF81 Dtwd1 Nefl Trmt11 Mup8 Pwp1 Bola2 Fthl17f Mtus1 2310079G19Rik Fthl17a Morn2
9430097D07Rik Nova1 Zfp937 Or13a19 Vcpkmt C330020E22Rik D730045B01Rik Mon1b Sdr42e1 Pgap1 Ifit1 Mok Mybpc2 Zfp985 Rps2 Pdzph1 Apol7b Mmp24 1700008O03Rik Zscan10 Ppp2r5c Tcp11x2 Rassf2 Rpsa Lcn10
DUXBL Nphs1 Mettl8 Ttc32 Lrrc27 C130060C02Rik D3Ertd751e Elmo1 Spry4 Slc12a8 Bag4 Igkv4-61 Alox5ap Atp8b5 Prodh Lrrk2 Tpi-rs4 Igkv4-77 LOC432852 Nctc1 EG665946 Cd2 Tnfaip8l2 GM6396 Jph4
Zscan5b Upp1 LOC677341 Vegfc 1700030C10Rik Ndufaf8 Mocs2 Rtp3 P2ry6 Pacrgl Chic1 Npcd Gm550 Atp10a 1810007D17Rik Nit2 H2bc12 Tacr1 Snapc3 Grb14 Fkbp11 Vmn1r5 Dclre1a Or10ab4 Eif2s3x
Nudcd2 Rbm44 Csad Arhgef15 Upb1 Prss41 Zfp820 Lpl Rab17 Rbm47 Pigbos1 Cass4 Sycp1 Prss42 Pnma5 Tcea1 Zfp292 Ubxn2a Sox15 Rpl39l Mrgprg Airim Or1e1 Usp26 Rad54l
A230055J12RIK 2210418O10Rik Serpinb6d Fgf15 Klf9 Tmem69 Glrx Mettl5 Mtcl3 H2ac25 Galnt6 Patl2 Mrps17 A730094L24Rik Dnajb6 Gzmg Or12k8 Hirip3 Thap1 Stox1 Atad5 Cyp3a13 Zfp57 Spz1 Zfp39
Slx Cbr3 AU018797 Tenm4 Nckap5 Gpx2 Cebpe Plcxd2 Rcor2 Enpp3 Mmachc Dpp4 Mgst1 Spic Serpinb6c SIP1 Macf1 Mphosph10 Cabp4 Acbd7 Gm6640 Ldb2 Ptch2 Or8b8 Slc17a9 Adamts15
Tmem252 Cyria Itpk1 Crisp1 RP23-64F17.3 Mrpl35 A530040E14Rik Efcab10 U46068 2810040C05Rik Eno4 Ddx49 Ino80c Alox12b Krt42 Adm2 A430018G15Rik Ttll13 Plcxd1 Svip Grhl1 Defa17 Upf3b Crip3 Ct55
1810044D09Rik Kis2 Gm7929 Tet2 Tpo Haus2 Cd163 Ascl1 Zfp608 Klra12 Phf5a Llph Fam169b Ly6g6e Zfp874b Acot2 Or13d1 Ang4 9430085M18Rik Mrpl50 Piwil2 Htr1f Manba Klra7 Alx1
Gm20558 1700113A16Rik Slc44a4 Ccl6 Gm6480 Zfp938 Galr3 Calb2 Pramel39-ps Myh3 Brme1 Foxn2 Ceacam20 Ripply1 Aox4 Aven C77370 Akr1c18 Alyreffm2 H1f3 Dtd1 Kmt2c Mlh3 Bnc2 Eci3
Lrrc3b Tbc1d10c Xlr5a Tesk2 Rmdn2 Awat2 9430081H08Rik Fbxo8 Wbp2nl Zfp97 Cfap91 Rpl10l Ifitm7 Klhdc4 Kank3 Mymx Cldn20 Nkrf Atp13a4 9430096G21Rik Dipk1a Pin4 Ccno Gsta4 Ctse
Ushbp1 Efhb Cimip5 H4c11 Mnd1 Or52n4 Rbfa Stk31 Or5k1 G630064G18Rik Tipin Alg11 Gm8229 Amer1 Porcn LOC676847 Nars2 Syce2 Stk26 Hbq1b Igfals Sfrp4 Exo1 BC058420 Akr1b8
H2az1 Gprasp2 Pde2a Semp2l1 Armcx1 Platr25 Gstp2 Mrpl1 5730408K05Rik Abo Sult6b1 Ntrk2 Casq1 Alkbh8 Pax8 Hbq1a Or2m12 Shmt1 EG630882 Pcdhga1 Cbs Gm9372 Apobec3 Vmn1r53 Acer1
Gramd1b Rpap2 9130002K18Rik Tal1 Igll1 Syn3 2610528J11Rik Gjc2 4930509E16Rik Tmem238 Zfp729a Snora62 Mup4 4931422A03Rik 9630029G12Rik Eddm13 1700018B08Rik Nme4 Ctsm Mup7 Tsen2 Mylpf Rmnd5b Xrcc5 Guf1
Ddx3y Slc35f1 Chil3 Pkhd1 Cyp39a1 Gjd3 Meox1 Mybphl Fxyd4 Celf4 Ttl Vrtn Ulk4 E330010L02Rik Hpdl Pgap6 Il10 H2bc22 Gad1 Pdk1 AA408296 Angptl3 Zfp607b Carnmt1 Polr2i
GM8076 Phaf1 Mrm2 Rhox10 9430021M05Rik Or8k35 Cbr1 Pank1 4930503E14Rik Dapp1 Zfp182 Xlr3a Rangrf BC032203 Nlgn3 Ankmy2 Nasp Flywch2 Mettl2 D4Ertd639e Acss1 Ppig Mindy4 Gsr Lsm3
Sntb2 V1RD2 9430079G20Rik Orc5 Tma16 Cnga3 Syt3 H60c Otx2 C130040J23Rik Caap1 Rln3 A430060F13Rik Cdca7 Fastkd2 Gm5590 Foxr1 1700029F12Rik Gtsf1 1700123M08Rik Mtrfr Tsks Knop1 Cachd1 LOC639639
Rps24 B230209E15Rik mt-Nd3 Lrif1 Il7 Suv39h2 Bcap29 Erv3 Spmip11 Bcat1 Shf AA414992 Slc10a1 Doc2g Guca2b Zfp1007 Nme-ps1 5033404E19Rik Anpep Tmsb15a Folr1 Psph Selenop Mapk1ip1 A930012O16Rik
Defb30 Gm5329 Cphx1 Nkx2-6 Ss18 Krt13 Cyp4f15 Trav3-4 Odad3 E330037M01Rik H1f4 Fank1 Vmn2r42 Gabpa Exosc1 Riox2 Ggnbp1 4833419E13Rik Cyyr1 P2ry12 Akap14 Or4d6 Ms4a6d Fgf17 Cyp2s1
Lifr C78900 Kctd16 Aqp11 2900041M22Rik 4931419H13Rik 2010010I01Rik Slitrk3 B3gnt7 Mcpt-ps1 Syk Ppp1r9a Lurap1l Amhr2 Masp2 Frg2f8 4930550C14Rik Adk Casp3 Mgmt Upk2 Tm9sf5 Ldhc N4bp3 Rigi
Nmnat2 Smarcad1 Zbed3 Spta1 AY074887 Slc8a2 1700024J04Rik Tzmp1 Polr1f Kcnk1 LOC627905 Arhgef26 Tinf2 EG668730 Cdk5rap1 Tns3 Cldn5 AI987944 Gpr135 Bcl2l15 1700018B24Rik Fbxo16 6720467L15RIK Dab1 Setx
Mutyh H2bc3 Krt14 Nr0b2 Arl4d Arl6 Slc5a1 Raet1b Gpr155 Prokr1 Ubtfl1 Nlrp9b Il25 Slc18b1 Uba1y Gm4911 Hopx Epop Mmd2 Itgb7 Klf15 Nanos3 Cobl Coch Slco1b2 D630039A03Rik
A730081D07Rik Msantd5f6 Fgf5 Eif3k Atxn3 Or52n2c Kng1 Cabyr Mal2 Syt4 Camk1d MSZF17 Zfp850 4930558J18Rik Efcab8 Zfp953 Lrrc15 Or1e1c Pnpla3 2310040G24Rik Kcns3 Qtgal Agpat5 Vpreb3 Rab27a
GM1291 TCRA-V8 Qtrt2 Kdm4c Card11 4930502E09Rik Abcb11 Cdh17 Snurf Lig1 H2bc14 Lrrc18 Cox8c Smtnl1 AF067063 Hlf Akr1c21 Syt5 Wdr12 Gk Acacb Galk2 Zfp125 Cyb5r1 Rps6ka6
Cped1 Myo15b Ddx10 Grhl2 Xrn2 Cpsf4l Fam228b Gm6987 1600029I14Rik Pfdn4 AA388235 Trmt10c Speer5-ps1 ODZ3 Angptl4 Slitrk5 B3galnt2 Krt17 Lim2 Tmprss5 1810014B01Rik Cfap100 Gpn1 2810004I08Rik Nod1
Gm8164 Khsrp Cox6c Actl6a Trav7d-6 LOC432754 Chchd10 Mup20 Triml2 2410137M14Rik Cysltr1 Lyzl4 Plekhd1 Hes2 9130015A21Rik Cst13 Scgn Ptprtos Rabif Dsel Pou2f3 Plxna4 Tuba4a Crct1 Crxos
1700024G13Rik Htr1b Adh1 LOC380994 Or6c208 Ifitm3 Map7d3 Dnah6 Crhbp Nanog B4galt6 Mesp1 Or10al4 Tcerg1l 3110001I22RIK Atp23 Terb2 Adgrd1 Krtap31-1 Lrrc34 Ap1m2 Dhodh Pnldc1 Gm9124 Zbtb45
Prdx6b Rabgap1l Tceal3 Ccdc85a Prss37 Matr3 Egr1 Ubxn11 Lexis1 Gata3un Myot Sycp1-ps1 Orc2 Ankle1 Vpreb1b Pycr1 Tubal3 Fbxo15 Ccdc125 Fign 9430083A17Rik Thrsp Fhad1 Rnase2b Bnip3
Adam4 Fgf18 LOC545964 Clns1a Adap1 2810403G07Rik Esrp1 Colq Vcan Hikeshi Ermn Snhg1 BC049349 Dimt1 Nxf3 Syngr1 Cidec Pcgf6 Prh1 Meiob Defa6 Fam240a Wdr31 4930453H23Rik Use1
Rpl27a-ps2 4930519D14Rik Rsad2 Srek1 Anp32-ps Prkcg Bmerb1 Sox2 Ric3 D2Ertd742e Gmps Ildr1 Igip Zfp607a Ccdc3 Scgb3a1 Gm9776 Or8b40 Cfap43 Gpr55 Gm5820 Xlr4b Mfap5 Ahsg Gm9895
Sly Cenpl Fgd2 Rhox13 1700042O10Rik Tomm20l Ercc8 Mos Lrrc2 Il17d Mettl15 Was 1700001L05Rik Fem1al Raxos1 Platr9 Rabep2 Ssxb1 Ptger2 Asb17os D16Ertd472e Iqcf5 Umod Hunk Gm5989
Zfp280d Phxr4 LOC675992 Dip2c Ren2 Mzt1 LOC433082 Lypla1 Ercc4 Zfp606 Cd6 Ttyh1 En2 Oxr1 Wdr38 Nolc1 Fam50b Cdc5l Mkrn1-ps1 Trnt1 Slc22a16 Pla2g4f 2410152P15Rik Fntb Dipk1c
Dkc1 Mkrn1 Apob Mobp Mapda Tomm5 Rnf17 Dtna A1bg Xrcc2 Xkr4 Cpne5 Rpl7l1 BC055111 Dnaja2 Fgf1 Nr1d2 Lctl Rian Or8d4 Rfx2 Sned1 Gm6522 Fahd1 Alox12e
Zfp81 Trav7-4 Gm11696 Pianp Bcl6b Plekhm3 Atcay Hsf2bp Sox2ot 9330132A10Rik Rbm43 Cenpi Nefh St8sia1 Cd207 Slc24a1 GM1713 H2-DMb1 Mrps24 Ankrd22 Mtf2 Alk Noxred1 Efemp1 Ark2n
Nudcd1 Rnf125 Itgal Plekha4 Bpnt1 Kank4os Isy1 9130401L11Rik Acy1 Chac2 Pla1a Tdpoz5 Ifna16 Spdye4b Soat2 Ppef2 Pecam1 Prss44 9330159F19Rik Mcee Gabarapl2 Wbp4 Bdh2 Znhit3 Sntb1
Socs2 Liat1 Stx3 6030443J06Rik LOC73899 Mak16 Magee2 9430038I01Rik Or4q3 Hoxb1 Cyp2f2 Nup160 Impa2 Pitpnc1 2500002B13Rik Ttf1 A730041O05Rik AU018091 Eda Hook1 Tic1 9130209A04Rik Defa29 Pigl Npr1
C330004N01Rik Dbpht2 Cep55 1700010N08Rik Lypd6 Rab9 Ott Zic2 Rxrg Selenoh LOC434608 1110032F04Rik Wdr74 E330016L19Rik Ifitm1 Ninj2 Zfp689 Taf1d Or4c121 Nrg4 Ndufaf6 Fbll1 Cep97 Wfdc15a Pwwp2b
Usp51 Utp18 Ubash3a Klf1 Skp2 Npm1 Arxes2 BC018101 Mcm10 Etv2 Ckap4 RBMY1A1 Heatr3 Thsd1 Pcsk6 Smim33 Acaca Gask1b Zbtb32 Pik3c3 Zfp532 Fgr 9930014A18Rik Ccdc194 Dus4l
Dpysl3 Tnfsf11 Mei4 Slc25a12 Dnajc15 Fam32a Irag2 Zfp568 B130006D01Rik LOC676330 Znrf3 Fancd2 Itga9 Best2 Cyp4a30b Fthl17e Bola1 Bbs5 Tmem45a Txlnb Lrriq4 Ints12 Frs3os Rhbdl2 6030445D17Rik
Cth Pxt1 B230119M05Rik Sarm1 4732471J01Rik 1700121N20Rik Zdhhc15 Sapcd1 Tarm1 Scarb2 AI427809 Adipor1 Zfp42 Ptrhd1 Ict1os H60a Zc3h12a Mag Klk1b7-ps LOC665678 Trim43a D430020J02Rik Dxcp2 Rpl4 Nup42
Myh4 2700054A10Rik Kif20b Qrich2 Zcchc13 Ccdc171 Tbc1d25 Ucma Gm1322 Fgf4 Bmpr1b Fam3b Slc25a36 Ccdc40 Gpr165 Dbmc1 Gm5560 Or4g16 Fxyd1 Fabp12 Trmt5 Gm4013 Ythdc2 EG666591 4931440P22Rik
Ppp2r3c Otud6b Ppp2r2d Ccdc87 Gm12866 Kmo C330026H20Rik Rarres1 Sting1 Cfap263 Zcchc10 G430049J08Rik Amt Napsa Gabra1 4930471E15Rik Actr3b Cdyl Klk1b24 Sprr2g Prps1 Spa17 Sass6 Gm6578 Gk5
Klk1b5 Gnpnat1 Tbp Pnp Kcns2 Majin Sox13 Rpl36al Tuba3b Zfp770 Gm614 Ppp1cb Pnoc Ltb 1810024B03Rik Noazfp Map2k6 Trim43b Zfp109 Mettl5os Bcat2 Rragd Esrrb LOC545174 Rims4
Them5 Grik3 Vsig2 Glul Terf1 Smim10l2a Abcb5 Kyat3 Pnma2 Mab21l4 Arhgef9 Stfa2 Smim5 Polr2k Bicdl2 Tmc3 D130020L05Rik Chchd6 Grm6 Oprk1 Rasl2-9 Ccdc166 Lrguk Cdc37l1 Epha1
Trp73 Kif22 4930453N24Rik Zfp975 Bard1 Cyp2b23 Naprt Accsl Eef2k Glod5 Dennd2c Nufip2 Atp6ap1l Zmym1 Zfp882 En1 Pdss1 Klk1b1 Msantd5f1 Dpy19l1 CYPT9 Sars1 Gli2 Dhx8 Gtf2h2
Mir670hg Pamr1 Tigar Tmem231 Prr19 Gm5134 Rhcg Zfp59 Sult1a1 Aoah Gdf3 Utp6 Fam110d Bub1 Txlng Myh13 Platr21 Wnt5a Pot1b Oprm1 4833403J16Rik 4930405N21Rik Platr14 Psmg1 Gsdma
AU018829 Lancl2 Shq1 Pcsk1n Kirrel2 Sclt1 Serpinb9g Phf11c Sp1 Usp17lb Zfp566 Gcnt3 Sncaip Prr32 Hpca Nf2 Pax5 9630014M24Rik Wdr89 9430069I07Rik Tmprss11d Sinhcaf Ralyl Pla2g10 Zfp879
Snora69 Drc5 1700063H04Rik Evx1os Folr2 Tdpoz4 Ube2dnl2 Hormad2 Mccc2 Tafa4 D730003K21Rik Etaa1 G2e3 Snord15a Wnt8a Cnpy1 Atf7ip2 Nsd1 Eed H2ac23 Intu Clxn Trim67 Trim2 Pmis2
Pof1b Mbip Ugt8a Lix1 Ddc Apol6 Mcm9 Pde4d Cmklr2 Sap30 Cyp11a1 Phf11d Snord35b Kif18a Zfp33b 5730405O15Rik Timm9 Mdh1b Tceal6 Sgo2b Tsix Neurod2 Cysrt1 Gpr119 Cask
Enah Wfdc6a Slc52a3 Cyp2a4 Stfa1 Zfp53 Lrrc10 Tmem40 Cfap299 Tmprss11c Arhgap19 Zfp1008 Mrps5 Slc4a5 Tnni1 Timm10 Rsph14 Zfp976 Cfap77 Pus7 Cpvl Gdpd3 Dido1 Or8b57 Fggy
Dppa3 Myo19 Gnat2 BC055324 Itih6 Rdh8 Zcchc4 Zfp454 Prelp Klf8 Scgb1b19 Mrpl19 2410080I02Rik 1700028E11Rik Tcstv6a Tnfrsf17 Arl4a Polr1g Mlana Trdmt1 Lap3 Cdca7l Srms Liph Tekt1
S100a7l2 Ankrd35 Rpe Kcnk4 Dppa5a C130036L24Rik Micu3 Got1l1 D6Ertd160e Efhc2 A930001A20Rik Sytl3 Mreg Vmn1r46 Socs7 Aqp9 BC021614 Catsperz Mir205hg Itgae Ptch1 Fetub Or8g32 Zfp934 Ggt1
Prp2 GM220 Tcea2 Nos1 Scn3a Tigd2 Fam169a Alms1 Arid5b Lpar1 Mypn Tmem17 Gstt2 H3c1 Atoh7 Bzw2 Aox3 Mtrf1 Apln Rcc2 Krabd5 Mrpl24 Runx1t1 Trim61 Cyp2c54
Terc Or5p69 Dglucy Fam162b Gsta3 Cyp4f39 Ube2u Ptprj Trim55 I0C0044D17Rik Reln Capn9 Slc7a7 D13Ertd42e Or2z9 Cyp2b9 Tdrd12 Asprv1 1700049E17Rik1 Gm4924 Rnf138 Det1 Znrd2 Slc27a2 Fzd5
Tdh Prom2 Osm Gpx7 Gpx6 Dnmt3b Cpn1 Mlx Ppp1r3g Tmem100 Prmt8 F2rl1 Tnfsf13os Fastkd5 Tasor Slc39a8 Slc28a1 ABP1 Rasip1 Kcnj3 Shld2 Tubb2b Gbp3 B930042K01Rik Cfc1 Yipf7
Atp6v0a4 2310043M15Rik D630023F18Rik Cdkal1 Scd3 Slfn9 Figla n-THgtg5 TCTE3 Tbx22 Atad2b Ftcd Ovol1 Mcc 9130230N09Rik Mtfr1 Dnajb12 H3f3b GM7844 2310047K21Rik Pld6 Zic3 Gna15 Utp15 Tmprss12
Mapt Sox18 4930502C15Rik Tet1 1700112K13Rik Zfp799 Or14a258 1700072I22Rik Nsg2 Ocm C330026N13Rik Tex14 Rnf32 Slc46a3 Hells Naa16 Bcl2l14 Cyp27b1 Nr0b1 Ifit2 Tas1r1 Or1e17 Ccdc172 Notum Acot5
Tgtp1 Agtrap Cpb2 Slx1b 5730416O20RIK Tm4sf5 Map2k3os Slc37a1 Trmo Ash2l BC027231 Nxph1 Dnajb13 Ano2 Mplkip Obox1 Xirp2 Dnajc19 Fzd9 Pak1 Gid4 Dnah17 Ms4a10 H2ac13 Sema6a
Gabrb3 Mob4 Nodal Styxl2 Gm2093 Scfd2 Smc1b Srfbp1 Klk1b26 Cdca2 Slc6a1 Asrgl1 Neb Ca2 Cyct Mmrn2 Hormad1 Or5b21 Trav3-3 St8sia3 T Bst2 Kcnq3 Adamts8 Ltv1
Esf1 Gm5907 Rmp24 C330002G04Rik 0610039H22Rik Sfxn1 Cntnap2 Ttpa Ca8 Hexb Seh1l Krtap5-1 Tfap2d Kcnk7 Nup43 Gm8850 Trappc13 Oas1a Cdyl2 Hmcn2 Camkv Evc Ivns1abp Sohlh1 Iqcg
Prex2 Ppp1r9b Nek1 Ceacam19 E330034G19Rik Sulf1 Dcstamp Slc15a1 Zyg11a Gm5301 Gm5176 Zfp472 Kcnj9 4931432E15Rik Neurog3 Rnf113a1 BC024479 Fam181a Gpatch4 Mia Klhl10 Pcyt1b Ndufb11b Rpl17 Sfta2
4921521D15Rik Gm5670 Adhfe1 Helb Msh6 Cep128 Prorp Akr1c19 Trh Tcf15 Dppa2 Insc Npvf Epcam Trim24 Usp15 Samd9l Xkr9 Spns1 4930458D05Rik 1700013H16Rik 8430430B14Rik 2310010J17Rik Sdad1 Rasgrp2
Ubox5 Tcstv5a Gm5124 Trps1 Ccdc179 Rpl3l Gpr161 Eras 5730510P18Rik Bhlhe23 Zfp317 Snapc5 Arg2 Kit 4930539N22Rik Gpr45 Chchd2l2 Ctrl Ms4a20 Chd5 Ubap1l Atp2b3 Rps23rg1 Snrpe Tdpoz1
Foxred2 Qser1 Acsl5 Pnma8a Elavl2 Zmat4 Etfbkmt Mterf1b Rab11fip4 H2ac10 Chrm3 Igkc Gpd2 Mir124a-1hg Zc3h8 Dnttip2 Ccdc90b Mrps31 Chek1 Slc25a15 Alpk3 Cyp2b10 Xlr3c Clca1 H2bc15
Lhpp Nfatc2ip Kctd8 Aadac Ccr6 Zscan4c Klf4 Gfra1 Ftsj1 Kng2 Dbx1 2310008N11Rik GM799 A930007A09Rik Kdm3a Gm10482 Cdo1 Cdhr1 Ccdc187 Slc38a5 AF067061 Dhx16 Sh3gl2 Polr3g Gemin4
Tnfrsf19 Syncrip Grip2 9130001E16Rik Usp17lc Rrn3 6720468P15Rik Gm6189 Gm6985 Dpy30 Spaca4 Zfp428 Ndufaf4 Ptchd4 Etnk2 Timm8a1 EG666692 Clcnkb Loricrin Aass Nanp Zfp640 Dnah7a Cryba4 Hmces Kif11
Oas1g 1700025H01Rik Hjv 2010204K13Rik Rerg Dmrt1 1700049E22Rik Cd80 Ovol2 Tdpoz8 C87129 Pip5k1a Ifi211 Kifc1 Exoc3l Igkv4-63 Mxd3 1700017M07Rik Ap1s2 Rtl1 Wnt5b Pdha1 Zfp420 Igkv4-57-1 Trim50
Dsg2 Dnajc21 Zfp459 Tmprss7 Slc9b1 Has2 Zap70 Spesp1 Anxa10 EG435562 LOC666849 Rtraf Tasp1 4930431P19Rik Gnl3 D930048N14Rik Fgf8 Prps2 Gm7932 Frem2 Myef2 Zfp58 Gpa33 Krtap6-5 1700030M09Rik
Ccnb2-ps Clstn3 Acadm Oxnad1 Gtpbp4 Nmd3 9430041J12Rik Orc1 Rcbtb1 Dnmt3l Ska1 Gm5577 Ttc39b Rpp25 Cd37 2610318N02Rik Fkbp6 Rpp40 Rfx6 Sall2 Snhg7 9430029E18Rik Hoxb5 2610300M13Rik A830035A12Rik
1700019A02Rik Ly6g6d G6pd2 Ptprv LOC432830 Adamts14 Zc3h4 Rhbg Ifitm5 Msc Tert Prelid2 Akr1c12 Tcea3 Ptpn4 Rapsn V1RA3 Pold3 Deptor Rps24-ps2 Igkv4-57 Bnip5 Has1 Zfp979 1700001F09Rik
Wdr3 Ech1 Fbxw10 Atp1a4 Zfp65 Dcbld1 Pramel48 Dnah8 Acyp2 Ap3b2 Slc13a4 Nr1d1 Klhl7 Kbtbd8 Adgrg4 Rnf141 Kcnh8 Mtrex Morc1 Rnaseh1 Ccdc138 Tex21 A830018L16Rik H2-M5 Polr3k
Ctrc Cenpv Kcnn2 Slc22a28 Nefm Tagln3 Papolb Asns mt-Nd4l Nlrc4 Or2t26 Zbbx Pcdhga12 Pipox H1f1 Itsn1 Mrrf Tmem64 Acoxl Stat4 Rtf1 Usp17ld Pinx1 Nat8 Frmd4a
BC002230 Smc3 Mettl18 Usp28 Pbp2 Cavin4 Glb1
